microRNA set: RP11-284N8.3
Species: Homo sapiens
Database: miEAA, NPInter precursor

microRNAs (3):
hsa-mir-137, hsa-mir-30c-1, hsa-mir-98
